Organism: Homo sapiens
Source: Enrichr library Rummagene signatures
Set type: gene sets mined from supplementary tables of open-access papers
Resource: https://rummagene.com/

Labelled down (9):
- OVOL1 (ovo like transcriptional repressor 1)
- PIH1D1 (PIH1 domain containing 1)
- POLDIP3 (DNA polymerase delta interacting protein 3)
- PRRX1 (paired related homeobox 1)
- PTPN22 (protein tyrosine phosphatase non-receptor type 22)
- RTF1 (RTF1 homolog, Paf1/RNA polymerase II complex component)
- TADA3 (transcriptional adaptor 3)
- TRIM25 (tripartite motif containing 25)
- TRIM38 (tripartite motif containing 38)

Set: PMC6547541-13059 2019 1713 MOESM2 ESM.xlsx-Betw DN-Unnamed 93
Study: PMC6547541
